Organism: Homo sapiens
Source: MSigDB 2026.2.Hs, GO biological process

Members (88):
ALB, ALOX5AP, AMBP, APOA4, APOE, APOM, ATOX1, ATP7A, BMP7, CAT, CCS, CD36, CLIC1, CLIC2, CP, CYGB, DHFR, DHFRP1, DUOX2, EPX, FABP1, FBLN5, GCH1, GPX1, GPX2,
GPX3, GPX4, GPX5, GPX6, GPX7, GPX8, GSR, GSTA1, GSTA2, GSTK1, GSTM2, GSTM3, GSTO1, GSTO2, GSTP1, GSTT1, GSTZ1, HBA1, HBA2, HBB, IPCEF1, LPO, LTC4S, MB, MGST1,
MGST2, MGST3, MPO, MT3, NFE2L2, NOS3, NQO1, NXN, PARK7, PRDX1, PRDX2, PRDX3, PRDX4, PRDX5, PRDX6, PRXL2A, PTGES, PTGS1, PTGS2, PXDN, PXDNL, SELENOF, SELENOS, SELENOT, SESN1,
SESN2, SOD1, SOD2, SOD3, SRXN1, TP53INP1, TPO, TXN, TXNDC2, TXNRD1, TXNRD2, TXNRD3, UBIAD1

Set: GOBP_CELLULAR_OXIDANT_DETOXIFICATION
cellular oxidant detoxification
Exact source: GO:0098869
